# crozbaciclib

Organism: Homo sapiens
Source: Probes & Drugs

Targets (12):
- CCNA2 (cyclin A2): biochemical pActivity 5.57
- CCND1 (cyclin D1): biochemical pActivity 8.52
- CCND3 (cyclin D3): biochemical pActivity 9.07
- CCNE1 (cyclin E1): biochemical pActivity 8.58
- CCNE2 (cyclin E2): biochemical pActivity 5.57
- CDK1 (cyclin dependent kinase 1): biochemical pActivity 5.57
- CDK2 (cyclin dependent kinase 2): biochemical pActivity 5.57
- CDK4 (cyclin dependent kinase 4): biochemical pActivity 8.58
- CDK6 (cyclin dependent kinase 6): biochemical pActivity 9.07
- JAK3 (Janus kinase 3): biochemical pActivity 6.81
- MAP3K14 (mitogen-activated protein kinase kinase kinase 14): biochemical pActivity 7.35
- PIM1 (Pim-1 proto-oncogene, serine/threonine kinase): biochemical pActivity 7.42
